# negative regulation of ossification

Organism: Mus musculus
Source: miEAA, miRPathDB GO Biological process mature

microRNAs (1):
- mmu-miR-2861
